GO term: cytosolic ribosome
Species: Macaca mulatta
Database: Gene Ontology annotations
Description: A ribosome located in the cytosol.
Identifier: GO:0022626
Parent terms: is a ribosome; part of cytosol
Child terms with annotated genes: cytosolic large ribosomal subunit (119); cytosolic small ribosomal subunit (60)
Aspect: cellular component
Evidence codes: IBA biological aspect of ancestor; IEA electronic annotation; ISS sequence or structural similarity

Genes annotated directly (7):
- APOD (apolipoprotein D): located in, ISS
- LOC718909 (ribosomal protein S27a): is active in, IBA | part of, IEA
- PELO (pelota mRNA surveillance and ribosome rescue factor): is active in, IBA; IEA
- RIOK3 (RIO kinase 3): located in, IEA | is active in, IEA
- RPS15 (ribosomal protein S15): located in, IEA | part of, IEA
- RPS21 (ribosomal protein S21): located in, IEA | part of, IEA
- UBA52 (ubiquitin A-52 residue ribosomal protein fusion product 1): is active in, IBA | part of, IEA

Genes annotated directly: located in, IEA (26):
RPS28, RPS10, LOC706532, RPL26, RPS23, A0A5F8AT36, LOC106998255, CPEB1, F7HF18, RPS19, RPS25, NUDT3, RPS29, A0A1D5QNX0, RPS26, F6QKX9, A0A5F7ZPG1, A0A5F8A012, RPS17, A0A5F8AF04, LOC106999718, RPS18, F7FNK7, LOC695218, F7FQS5,
A0A5F8APW3

Genes annotated directly: part of, IEA (23):
RPL18, RPL9, RPL24, RPL10A, RPS4X, RPL15, RPL35A, RPL22, FAU, RPL5, RPS14, RPL36, RPL32, RPL38, RPS27, LOC107000809, RPL13, RPL7, RPS9, RPLP1, RPL14, RPL27, RPL34

Genes annotated directly: is active in, IBA (6):
- A0A5F7ZP47
- A0A5F7ZZZ8
- ISG15 (ISG15 ubiquitin like modifier)
- RPS27A (ribosomal protein S27a)
- UBB (ubiquitin B)
- UBC (ubiquitin C)

Genes annotated directly: is active in, IEA (12):
ABCE1, ASCC2, ASCC3, GCN1, GSPT1, HBS1L, LTN1, NEMF, RNF10, RNF14, RNF25, USP10

Genes annotated directly: part of, IEA | located in, IEA (6):
- RPS11 (ribosomal protein S11)
- RPS13 (ribosomal protein S13)
- RPS16 (ribosomal protein S16)
- RPS20 (ribosomal protein S20)
- RPS3 (ribosomal protein S3)
- RPS5 (ribosomal protein S5)

Further genes annotated to more specific terms (129):
F6WSW4, LOC696134, F7HNN5, RPL13A, RPL18A, RPL23A, A0A5F8AD93, RPS7, A0A5F7ZXZ8, A0A5F7ZK49, RPL4, A0A1D5QQN2, F6UCW2, RPS4Y1, A0A1D5QLL8, A0A5F8AHF7, A0A1D5QMI1, F7HDW5, A0A1D5R9V0, RPL7L1, RPL27A, LOC699375, F6W0F3, A0A5F7ZSJ7, F7GE93,
RPL6, A0A5F7Z703, A0A5F8ACU3, A0A5F8A6F1, F7G7L4, A0A5F8AR04, F6SB08, RPLP2, RPL10, F7FBJ0, ZCCHC17, A0A1D5Q9Q2, RPSA, A0A5F8A726, F7HLL9, LOC703455, RPL10L, A0A5F7ZMM2, RPL35, RPL30, RPS27L, A0A5F8A401, F7GUF9, A0A5F8ABB8, LOC704510,
A0A1D5Q6B6, RPL7A, ARL6IP1, F7GX65, LOC114669857, RPS4Y2, RPS15A, LOC720019, LOC712267, A0A5F8A1K2, F7CL83, A0A5F7ZHN2, A0A5F7ZBU0, RPL31, A0A5F7ZAE3, F7EK10, A0A5F7ZJ57, F7A4F5, A0A5F8AAV9, A0A5F7ZU82, RPL8, LOC717246, LOC706087, RPL17, F7DZT6,
RPS24, RPL3, F7HLU4, DDX3X, A0A5F8AEM8, A0A5F8ADS7, A0A5F8A474, A0A5F8AKE5, RPL12, LOC702514, F7ELU1, A0A1D5QVT1, LOC713991, F7GU88, LARP4, LOC694067, F7HPA0, LOC711174, LOC719242, A0A5F7ZRJ2, RPL23, RPL3L, LOC707414, RPL36AL, LOC710287,
F6Y2W7, A0A5F8AV28, A0A5F7Z8J8, A0A5F8A1R6, LOC706496, RPL28, LOC709201, LOC693573, A0A5F8A6X4, A0A5F8ACZ9, A0A5F8AHB1, F7D723, F7GMK6, DHX29, LOC700872, LOC698713, F6TYF1, RPL37A, A0A5F7ZP71, LOC712987, LOC703648, RPS8, A0A5F7ZN65, LOC711318, A0A1D5QTI7,
A0A5F7Z8N6, RPS2, RPL19, A0A1D5QKP7
